Organism: Homo sapiens
Source: DisGeNET, curated associations
Class: Finding

Associated genes (6):
- ATXN7 (ataxin 7): score 0.30; CTD; 1 papers
- TTPA (alpha tocopherol transfer protein): score 0.30; CTD; 1 papers
- CLN6 (CLN6 transmembrane ER protein): score 0.30; CTD; 1 papers
- TSEN34 (tRNA splicing endonuclease subunit 34): score 0.30; CTD; 1 papers
- TSEN2 (tRNA splicing endonuclease subunit 2): score 0.30; CTD; 1 papers
- TSEN54 (tRNA splicing endonuclease subunit 54): score 0.30; CTD; 1 papers

Disease: Vision Disorders
UMLS: C0042790
